gga-miR-1464
Gallus gallus, miRDB v6.0

Method: targets predicted by MirTarget, scored from 50 to 100; a score above 80 is most likely real

Predicted targets, score 80 to 90 (134):
ADAM10, ADD3, ADRA2C, AGPAT3, AIM1, ALG10, AMN1, ANKS4B, ASZ1, AXL, BBLN, BFAR, C1orf94, CADM2, CAPN3, CCSER2, CHD7, CHST9, CLEC16A, CLOCK, COL8A2, COMMD7, CTSL2, CUL1, CUX1,
CYP4V2, DAB1, DERA, DPEP1, DUSP27, E2F6, ECI2, ELOVL6, EMILIN3, EPS15, ERO1B, EXOC5, FAM126B, FZD6, GDE1, GNB1L, GPCPD1, GRIA3, GRID1, HECW2, HNRNPKL, HS1BP3, ILDR2, JCHAIN, KCNB2,
KHDRBS2, KLHL31, LAMB3, LDB2, LMOD3, LOC107054332, LOC420808, LOC429785, LOC769000, LOC770392, LRAT, LRRTM1, LRRTM2, MARCHF4, MBOAT2, MCM3AP, MEST, MFN2, MFSD4A, MLC1, MMD, MTMR2, MTPN, NAGPA, NEXMIF,
NFATC2, NIPAL1, NPNT, NR2E1, NRP1, NTAN1, NTN4, OAT, OLFM3, OSBPL6, OSTC, PAPPA, PARP11, PAX5, PCSK5, PCSK7, PDK4, PIAS2, PLCB2, PLEKHA8, PLPP3, PPP2R5C, PRORSD1P, PROX1, PRRG3,
PXDN, RAB21, RAD51B, RALGAPA1, RBFOX1, REPS1, RNF150, RNF169, RNF32, ROBO2, RUNX1T1, RXRA, SBSPON, SCFD2, SEMA5B, SGTB, SLC33A1, SLC38A6, SLC9A7, SMURF2, SOX5, STAMBP, SV2C, TBCC, TCP11L1,
TENM1, TIMP2, TNPO1, TRPC5, UHRF2, USP6, VWA5A1, XYLT1, ZNF395

Predicted targets, score 90 to 100 (56):
ZADH2, PPP2R5E, PLAC8L1, SPOP, FAM20B, SCN8A, HECTD2, FHIP2A, EDIL3, TFB1M, ITIH5, LRP6, GET4, MGAT3, NKD1, RANBP3L, PRUNE2, XKR6, NFAT5, ESYT3, ATP10D, PPM1L, GUSB, DAAM2, TMEM184A,
SRA1, GAL, RNGTT, KCND3, LMCD1, NAT8L, PHF14, LOC101750583, SENP5, COL21A1, SHROOM2, BOD1L1, RBP2, SCML2, SYNJ1, PAPOLB, SLC3A1, DSG4, COG5, SAV1, HRH1, GEMIN2, DNAJC19, IFNGR1, GUCY1A2,
MTMR6, ORC5, KALRN, MAPK10, FAM169A, PSMG3

Transcript models since retired from RefSeq, score 80 or more (136):
XM_015288721, XM_015273600, XM_015290931, XM_015288658, XM_015299044, XM_004935380, XM_015287376, XM_015287966, XM_015290936, XM_015294589, XM_015293146, XM_015277237, XM_004948453, XM_015290204, XM_004936054, XM_015298603, XM_004940501, XM_004947259, XM_015289468, XM_004937339, XM_015293618, XM_015282541, XM_015284942, XM_015287974, XM_015288580,
XM_015292585, XM_015279396, XM_004945336, XM_015298573, XM_015286013, XM_004940506, XM_015285994, XM_015287075, XM_015280204, XM_015276324, XM_015294033, XM_015292729, XM_015298613, XM_015297451, XM_015298564, XM_015290919, XM_015298162, XM_015280783, XM_015292584, XM_015297958, XM_015300259, XM_015284736, XM_015282770, XM_004937900, XM_015300258,
XM_004938815, XM_015285700, XM_015290934, XM_015298609, XM_015298876, XM_015290281, XM_015290922, XM_015281459, XM_015285491, XM_015289489, XM_015287076, XM_015298877, XM_015282776, XM_015285179, XM_015279343, XM_015286014, XM_015299043, XM_015278538, XM_015283801, XM_004939641, XM_015288705, XM_015294593, XM_015292586, XM_015298618, XM_015294594,
XM_015284730, XM_015283621, XM_015298878, XM_015279350, XM_015300424, XM_015294299, XM_015287892, XM_015284938, XM_015282771, XM_015284941, XM_015298556, XM_015293823, XM_015285194, XM_015289467, XM_015298896, XM_015284939, XM_004945338, XM_015283803, XM_004939640, XM_015293258, XM_015298528, XM_004940502, XM_004938814, XM_015290935, XM_015290932,
XM_015294726, XM_015289465, XM_015287969, XM_015298628, XM_015276323, XM_015284737, XM_004946741, XM_015278191, XM_015285492, XM_015292730, XM_004944320, XM_015292588, XM_015278214, XM_015298532, XM_015298548, XM_004940510, XM_015285185, XM_015298535, XM_015298875, XM_015284094, XM_015294595, XM_015282543, XM_015290933, XM_004945340, XM_004940500,
XM_015298560, XM_004940505, XM_015279361, XM_015290924, XM_015286317, XM_015298594, XM_015284940, XM_015290218, XM_015290225, XM_015288982, XM_015284937
